# L-glutamate biosynthetic process

Organism: Rattus norvegicus
Source: Gene Ontology annotations
Aspect: biological process
Evidence codes: IDA direct assay; ISO sequence orthology; ISS sequence or structural similarity

The chemical reactions and pathways resulting in the formation of L-glutamate, the L enantiomer anion of 2-aminopentanedioic acid.

Genes annotated directly (5):
- Folh1 (folate hydrolase 1): involved in, ISO
- Gls (glutaminase): involved in, ISS; ISO
- Glud1 (glutamate dehydrogenase 1): involved in, ISO
- Got1 (glutamic-oxaloacetic transaminase 1): involved in, IDA PMID:16489927
- Got2 (glutamic-oxaloacetic transaminase 2): involved in, IDA PMID:16489927

Identifier: GO:0097054
Synonyms: L-glutamate anabolism; L-glutamate biosynthesis; L-glutamate formation; L-glutamate synthesis
Parent terms: is a glutamate metabolic process; is a glutamate family amino acid biosynthetic process; is a dicarboxylic acid biosynthetic process
